Organism: Homo sapiens
Source: ChEA3 tissue library, retina
Content: genes co-expressed with the factor in samples of this tissue

Co-expressed genes (300):
OSBPL10, MST1R, SLC50A1, CPNE8, DNM2, GPX4, KIAA0930, ADIPOR2, SMOX, MOB3A, SPATA12, KCTD14, IQSEC2, AIFM2, ARMC7, RHBDF2, VANGL1, GRB7, ST6GALNAC4, CC2D1B, FECH, PARP12, SLC8B1, SBNO2, CTSA,
PRICKLE3, RHOF, HSD17B10, GPRC5C, EGFR, SLC16A5, IFI35, TTC7A, FRMD8, HM13, PNPLA6, PRKD2, CNOT12, ZC3H7B, GCAT, FERMT1, HMGXB3, PEDS1-UBE2V1, GSS, TNIP1, MOV10, SPR, ELOVL1, SLC9A1, TMEM102,
SH3KBP1, RELB, ARHGEF35, CNTNAP3, CD82, RPS6KA1, SYNGR2, GALNS, CYBA, PLP2, PSD4, NFKB2, CDK16, TFE3, SUMF2, DMKN, NADK, ANO9, SLC7A5, CH507-9B2.5, PIP5KL1, APEH, VAT1, NPLOC4, MOB3C,
ELK1, PLEC, ARHGEF34P, SYMPK, SLC39A1, TMCO4, AADACP1, CLPTM1L, LBX2, KIF1C, BAK1, WASF2, IRF3, MROH1, SMAD3, ABHD11, CMTM3, AHCY, BTN2A2, TRIM26, BLVRB, NFATC1, CH17-296N19.1, BCAR3, CORO1B,
CTNS, MET, ADGRE5, SREBF1, RHOD, DIAPH2, CELSR1, HFE, ACO1, S100A13, MTMR12, TRIP10, SLC5A3, EXOC3, UAP1L1, ZNF587P1, RASSF3, PIGT, MAPKAPK3, MRPL37, SNX8, COASY, TGIF2-RAB5IF, LAMA5, FKBP1A,
RILP, ARSL, TRIM25, PNKP, NFS1, IER3, CRAT, SLC27A4, SND1, WDR81, CAT, NUAK2, ARHGAP8, VAC14, STT3A, SLC67A1, RAB29, POLR3H, SH3BP1, ZGPAT, MAGT1, ARHGEF5, CIB1, PES1, ZNF217,
TLCD1, ZNF526, SPATA32, KIRREL1, ERCC1, METTL27, STIMATE, C3, PCBD1, GPRC5D, PTPN14, BCAT2, HMOX1, ADAMTSL5, BCL2L12, HSD17B1, NSFL1C, TMEM63A, POLR2E, AKT1S1, PDIA4, NAPRT, SHC1, SLC71A2, SNX9,
TP53TG5, HOMER3, ADGRG6, HNF4G, SHMT1, SIX5, PRPF31, HYAL3, PLEKHG3, TMEM109, ZNF600, LDLRAP1, MCCC2, ELL, ERP29, AGRN, B4GALT5, OSMR, ORMDL2, PPM1M, BAIAP2L1, CAPN1, TOP1MT, SPINT2, SLC38A12,
RELA, PRKCD, RGS19, EPS8L2, TM9SF4, MVB12A, AGTRAP, HS1BP3, VWDE, IPO4, TINAG, MPST, WASHC5, EIF3C, HMGCL, HELZ2, PGAP6, ERGIC3, ZC3H12A, SPDYE17, RPN1, PIEZO1, SLC16A13, SCAMP4, B3GNT2,
CAPNS1, GOLPH3, GFUS, SQSTM1, CHMP1A, CBX6, SQOR, GMDS, BCL9L, CKLF, RETSAT, IRAK2, UBA1, SLC12A4, SACK1G, LAMB3, TTPAL, TYK2, SLC38A7, MAVS, PQBP1, SKIC2, ENTPD2, CNN2, PHLDB3,
S100A6, KIAA1671, DGAT2, AGPAT2, ZNF512B, IFIH1, RAB34, SLC35A2, KLRC2, ATF5, GRWD1, DRG2, CTDSPL, DDOST, GNL3L, DAP, EBI3, TCF25, TMC6, ANKRD52, GNS, ASL, SLC48A1, EIF3FP1, PLEK2,
ZNF335, DPAGT1, SLC9A8, POFUT1, LIPA, CERS2, MAP3K6, FAM174C, EPHB4, SLC3A2, CPNE2, PIP4K2C, SLC25A1, TM9SF1, PAX8, TMEM161A, IL17RA, DHCR7, PSMB8, PRKAG2, ASCC2, ACSF2, SEMA3C, EIF3I, UNC45A

Transcription factor: ZNF860 (zinc finger protein 860)
